lipid phosphorylation (GO:0046834)
Caenorhabditis elegans, WormEnrichr library Coexpression Predicted GO Biological Process 2018

Set type: genes predicted for the term from their co-expression with genes already linked to it

Genes (200):
phkb-1, gop-1, zoo-1, crml-1, pezo-1, unc-63, ddb-1, sqv-6, golg-2, npp-15, unc-33, mtk-1, sur-2, vps-16, skih-2, zyg-8, apc-1, cogc-3, F25G6.9, smg-1, tftc-1, npp-3, atl-1, npp-10, trpp-8,
sax-7, pole-1, ego-2, tank-1, hpo-13, rde-12, cmtr-1, fbxl-3, vps-54, clh-6, clh-5, R06F6.8, catp-6, pifk-1A, msh-6, R05D3.12, tat-3, lrk-1, lrp-2, ttc-7, cpsf-1, wrn-1, tbc-14, dagl-2, scc-3,
fln-1, tbc-17, rha-2, gex-3, cua-1, mlst-8, chc-1, nfi-1, alkb-8, rme-6, rrf-3, mrp-6, hgap-2, lars-1, depd-5, dhhc-8, npp-6, Y45F10D.7, nmy-2, aars-1, lin-7, egl-10, F46F11.1, uso-1, smc-4,
phka-1, ced-7, mel-28, rabx-5, apc-17, toe-1, sel-2, pigw-1, pad-1, him-1, gap-3, par-4, znfx-1, hpo-11, vars-1, F26F2.7, Y54E2A.4, ssl-1, gon-2, pmr-1, vps-13D, set-16, ppk-3, hmp-2, daf-2,
vps-50, T16G12.6, daf-8, cand-1, snf-6, egl-45, dhc-1, gcn-1, cls-2, mrck-1, plx-1, Y48C3A.20, F22G12.4, rme-8, mrp-7, tag-151, tbc-11, let-765, parg-1, Y54E10A.11, smg-3, rde-1, vps-18, pms-2, prp-8,
sax-2, rbc-1, mca-3, soap-1, unc-40, tbc-9, zyg-9, wve-1, iars-1, unc-26, uba-1, rod-1, npp-14, xrn-1, let-363, ints-2, agef-1, vps-15, psme-4, gcn-2, cogc-4, hecd-1, W07E11.1, let-711, ten-1,
xpd-1, rpm-1, tat-5, ama-1, ints-1, ubr-1, vps-11, lpd-3, gmps-1, scc-2, ccct-1, Y59C2A.2, sdc-3, F10G7.10, F44E7.4, met-2, snrp-200, clk-2, par-1, rict-1, lin-13, gck-4, ubr-5, tra-2, nhl-2,
eel-1, sec-16A.1, epg-5, tbc-13, marc-6, eat-3, tub-2, sec-8, dna-2, fem-1, polq-1, smgl-1, trr-1, npp-21, vab-1, cnt-1, rtel-1, F55F10.1, rrf-2, cogc-1, top-3B, atm-1, rin-1, taf-1, dis-3
